integrator complex assembly
Mus musculus, Gene Ontology annotations

The aggregation, arrangement and bonding together of a set of components to form the integrator complex.

Identifier: GO:0160234
Parent terms: is a protein-containing complex assembly
Aspect: biological process
Evidence codes: IEA electronic annotation; ISO sequence orthology; ISS sequence or structural similarity

Genes annotated directly (1):
- Brat1 (BRCA1-associated ATM activator 1): involved in, ISS; IEA; ISO
